# regulation of amyloid fibril formation (GO:1905906)

Organism: Rattus norvegicus
Source: miEAA, GO Annotations indirect mature

microRNAs (1):
- rno-miR-195-5p
